intratendonous ossification (GO:0036077)
Mus musculus, miEAA, GO Annotations indirect mature

microRNAs (9):
mmu-miR-124-3p, mmu-miR-1950, mmu-miR-329-3p, mmu-miR-362-3p, mmu-miR-466f-3p, mmu-miR-466i-3p, mmu-miR-467f, mmu-miR-669f-3p, mmu-miR-9-5p
